# late endosome to vacuole transport

Organism: Dictyostelium discoideum
Source: Gene Ontology annotations
Aspect: biological process
Evidence codes: IBA biological aspect of ancestor; IEA electronic annotation; ISS sequence or structural similarity

The directed movement of substances from late endosomes to the vacuole. In yeast, after transport to the prevacuolar compartment, endocytic content is delivered to the late endosome and on to the vacuole. This pathway is analogous to endosome to lysosome transport.

Genes annotated directly (7):
- vps46 (SNF7 family protein): acts upstream of or within, ISS | involved in, IBA
- vps15 (VPS15 family protein kinase): involved in, IEA; IBA
- vps32 (SNF7 family protein): involved in, ISS PMID:15708561
- tipC (hypothetical protein): acts upstream of or within, ISS PMID:10402673
- vps55 (vacuolar protein sorting 55 family protein): acts upstream of or within, ISS
- vps8 (RING zinc finger-containing protein): acts upstream of or within, ISS
- DDB_G0277133 (SNF7 family protein): involved in, ISS

Genes annotated directly: involved in, IBA (5):
- atg6A (autophagy protein 6)
- atg6B (autophagy protein Apg6 family protein)
- vps2B (SNF7 family protein)
- vps24 (SNF7 family protein)
- vps2A (SNF7 family protein)

Further genes annotated to more specific terms (10):
alxA, DG1039, tom1, vps20, vps22, vps25, vps28, vps36, vps60, vta1

Identifier: GO:0045324
Parent terms: is a vacuolar transport; is a vesicle-mediated transport
Child terms with annotated genes: late endosome to vacuole transport via multivesicular body sorting pathway (11)
